TG(20:1(11Z)/o-18:0/20:3(5Z,8Z,11Z))
Homo sapiens, Harmonizome dataset HMDB Metabolites of Enzymes

Link: http://www.hmdb.ca/metabolites/HMDB50852
Set type: metabolite
Association: protein-metabolite associations by manual literature curation
Measurement: association by literature curation

Genes (34):
- APOA1 (apolipoprotein A1)
- APOA4 (apolipoprotein A4)
- APOA5 (apolipoprotein A5)
- APOB (apolipoprotein B)
- APOC3 (apolipoprotein C3)
- APOE (apolipoprotein E)
- CD36 (CD36 molecule (CD36 blood group))
- CEL (carboxyl ester lipase)
- CES1 (carboxylesterase 1)
- CETP (cholesteryl ester transfer protein)
- CPT1A (carnitine palmitoyltransferase 1A)
- CPT1B (carnitine palmitoyltransferase 1B)
- CPT2 (carnitine palmitoyltransferase 2)
- DGAT1 (diacylglycerol O-acyltransferase 1)
- DGAT2 (diacylglycerol O-acyltransferase 2)
- LIPA (lipase A, lysosomal acid type)
- LIPC (lipase C, hepatic type)
- LIPE (lipase E, hormone sensitive type)
- LIPF (lipase F, gastric type)
- LIPG (lipase G, endothelial type)
- LPL (lipoprotein lipase)
- MGLL (monoglyceride lipase)
- MOGAT1 (monoacylglycerol O-acyltransferase 1)
- MOGAT2 (monoacylglycerol O-acyltransferase 2)
- MOGAT3 (monoacylglycerol O-acyltransferase 3)
- MTTP (microsomal triglyceride transfer protein)
- P4HB (prolyl 4-hydroxylase subunit beta)
- PLB1 (phospholipase B1)
- PNLIP (pancreatic lipase)
- PNLIPRP1 (pancreatic lipase related protein 1)
- PNLIPRP2 (pancreatic lipase related protein 2 (gene/pseudogene))
- PNPLA3 (patatin like domain 3, 1-acylglycerol-3-phosphate O-acyltransferase)
- PNPLA4 (patatin like domain 4, phospholipase and triacylglycerol lipase)
- SLC27A1 (solute carrier family 27 member 1)
